cytokinesis: arrested
Candida albicans SC5314, Candida Genome Database phenotype annotations

The division of the cytoplasm and the plasma membrane of a cell and its separation into two daughter cells.

Genes whose perturbation gives this phenotype (3):
- CDC15 (serine/threonine protein kinase): repressible, heterozygous diploid, classical genetics PMID:29891974
- CYK3 (Cyk3p): repressible, homozygous diploid, classical genetics, methionine and cysteine in the medium (repressing conditions PMID:20383711
- TEM1 (Ras family GTPase): repressible, heterozygous diploid, classical genetics, repressing conditions (doxycycline) PMID:24973462
